# Lung_Mikkonen10_98genes

Organism: Homo sapiens
Source: GeneSigDB
Tissue: Lung
Study organism: Human
Platform: Agilent_HumanGenome
Source paper: PMID 20035825, TableS5b1

Table S5b: Down-regulated genes in A549 cells treated with 100 nM T or vehicle for 24 h.  The list shows genes that changed >1.8-fold (p<0.05).

Genes (85):
AC011498.1, AC092135.1, ACSS1, AKT1S1, AP1B1, AP1S1, AP2B1, ARFGAP1, ARHGAP35, ATXN7, BAG5, BAIAP2L2, BAX, CASP2, CAVIN1, CBX6, CFLAR, COX18, CTDP1, CYCS, CYP20A1, DDR1, DGCR5, DLST, DMTN,
DNAJC21, DPF1, DVL1, EP400, EYA4, FAABTP, FAM153A, FXR2, GBA2, GINS4, GPR157, GRAMD1A, GUCD1, IGSF11, IL17RD, KDM1B, MICALL1, MIDN, NDE1, NPR1, NUTM2A, ONECUT2, ORAI2, PANK2, PDLIM5,
PLEKHM2, PLXNB2, PNMA6B, PODXL2, POLE, PTPRU, QPCTL, RALGPS2, RAP1GAP, RHOF, RNF145, SCYL1, SH2B1, SLC1A5, SLC25A25, SLFN13, SMOC1, SNRPN, SREK1IP1, STK11, SUN2, TBC1D32, TNKS2, TXNRD2, TYK2,
U2AF2, UBQLN1, UBXN7, USP47, YAP1, ZNF107, ZNF282, ZNF426, ZNF443, ZNF714
